Organism: Homo sapiens
Source: MSigDB 2026.2.Hs, GO biological process

Members (253):
IMPA2, PDGFB, PIGV, ABCA8, MTMR1, PLD1, HMGCS1, OCRL, LPCAT3, PIK3CB, APOA1, CPNE3, PIGY, PIGF, VAC14, TMEM150A, IP6K2, CAPN2, RAB38, FIG4, PI4KA, DGKI, OSBP, SACM1L, SLC44A2,
MBOAT1, PITPNM3, TTC7A, CHAT, IDI2, MFSD2A, DGKE, MBOAT7, AGPAT1, SLC30A5, HMGCR, STARD10, CERS5, SAMD8, GPAM, AGPAT5, PIGK, PI4K2A, LCAT, PGAP4, ACP6, PIK3R4, DPM2, BECN1, PLAAT3,
PIGW, PI4KAP2, PIK3CA, PDGFA, ACSL3, PIGX, LIPH, PTPMT1, DEGS1, PISD, GPAA1, FITM1, MTMR2, ABHD4, SELENOI, PIP5K1B, SPHK2, PIGP, PIK3C2B, HTR2C, LPCAT4, PLEKHA1, PIP4K2A, EFR3B, AGPAT4,
SPTLC1, PGAP3, PLCH2, CERT1, ETNK2, HYCC1, HTR2B, PIGQ, INPP4A, FAR1, PMVK, HDHD5, PITPNC1, DPM1, CLN3, FADS1, MTMR12, SBF1, DOLPP1, GPAT4, ALOX15, ISYNA1, ETNK1, LPCAT2, DGKZ,
SPTLC2, DGKB, CHKA, PIGL, PIGM, PIK3C2G, ATG14, TAMM41, MTMR4, TPTE2, PLD2, IP6K1, SGMS2, PIP5K1C, ABHD8, AGPAT2, NUS1, AGPAT3, PTPRQ, DGKQ, PIGN, MIR30C1, PIK3C2A, FLVCR1, SPTSSA,
BMX, MTMR7, PLA2G4A, CHPT1, PIKFYVE, PLEKHA3, GPAT2, CWH43, PCYT1A, FABP3, PIP4K2C, SLC44A3, MPPE1, FDPS, HTR2A, ABCA2, ARV1, DHDDS, SLC44A4, CEPT1, SLC44A1, PIGB, PLCG2, INPP5K, NR1H4,
GNPAT, PITPNM2, CDS1, PLA2G4C, DGKD, CPNE6, INPPL1, PEMT, DGKK, PIGZ, CERS4, PNPLA3, CDIPT, PIK3R3, GGPS1, PI4K2B, IMPA1, IDI1, PTDSS2, SYNJ2, PIGA, DOLK, PIGH, MTMR6, VAPA,
ABHD3, PIGU, DGKA, PIPSL, DPM3, ITPKB, PPARD, PIP4K2B, CPNE1, PGS1, LCLAT1, PI4KB, INPP5E, APOA2, DHRSX, PLEKHA4, ITPKA, SYNJ1, EFR3A, MTMR14, PIP5K1A, SLC44A5, PIGT, DGKH, RUFY1,
PCYT1B, SMG1, UVRAG, SGMS1, INPP5F, MTMR3, HYCC2, IP6K3, PITPNM1, ITPKC, INPP5J, INPP4B, PIGO, LPIN1, PGAP2, PTEN, CHP1, ABHD5, MTM1, GPAT3, SRD5A3, MTMR9, TTC7B, DGKG, PTDSS1,
XBP1, PIP5KL1, STARD7, ATM, MVK, CDS2, LPCAT1, PIGG, LIPI, PLSCR1, CPNE7, CERS1, PCYT2, PIK3CG, PIGS, PIK3R1, PCTP, CRLS1, PIK3CD, PLD6, SCP2, PLEKHA8, PIGC, MVD, CHKB,
INPP5D, PIK3C3, KDSR

Gene set: GOBP_PHOSPHOLIPID_BIOSYNTHETIC_PROCESS
phospholipid biosynthetic process
Exact source: GO:0008654
